cardiac muscle cell differentiation
Danio rerio, ZFIN single-gene phenotypes, by affected structure or process

The process in which a cardiac muscle precursor cell acquires specialized features of a cardiac muscle cell. Cardiac muscle cells are striated muscle cells that are responsible for heart contraction.

Identifier: GO:0055007
Synonyms: cardiomyocyte differentiation
Parent terms: is a cardiocyte differentiation; is a striated muscle cell differentiation; part of cardiac muscle tissue development
Child terms with annotated genes: atrial cardiac muscle cell differentiation (4); ventricular cardiac muscle cell differentiation (5); cardiac muscle cell development (6)
Aspect: biological process

Genes whose perturbation gives this phenotype (8):
- mef2ca (myocyte enhancer factor 2ca): (arrested) mef2ca<b1086/b1086> ZDB-PUB-120706-11
- nkx2.7 (NK2 transcription factor related 7): (disrupted) AB + MO3-nkx2.7 ZDB-PUB-090123-18
- hand2 (heart and neural crest derivatives expressed 2): (disrupted) AB + MO2-hand2 ZDB-PUB-090720-3
- mef2cb (myocyte enhancer factor 2cb): (process quality) WT + MO1-mef2cb ZDB-PUB-110511-7
- scn5lab (sodium channel, voltage gated, type V-like, alpha b): (disrupted) WT + MO1-scn5lab ZDB-PUB-100330-29
- ctr9 (CTR9 component of Paf1/RNA polymerase II complex): (decreased occurrence) ctr9<la961/la961>; twu34Tg ZDB-PUB-110316-17
- ndrg4 (NDRG family member 4): (disrupted) WT + MO2-ndrg4 ZDB-PUB-080415-16
- scn12aa (sodium channel, voltage gated, type XII, alpha a): (disrupted) WT + MO1-scn12aa ZDB-PUB-100330-29; (disrupted) f1Tg + MO1-scn12aa ZDB-PUB-100330-29

Further genes annotated to more specific terms (10):
- gata6 (GATA binding protein 6)
- tmem88a (transmembrane protein 88 a)
- ttn.2 (titin, tandem duplicate 2)
- cmlc1 (cardiac myosin light chain-1)
- gjd6 (gap junction protein delta 6)
- tnnc1a (troponin C type 1a (slow))
- nr2f1a (nuclear receptor subfamily 2, group F, member 1a)
- smyd1b (SET and MYND domain containing 1b)
- isl1a (ISL LIM homeobox 1a)
- flncb (filamin C, gamma b (actin binding protein 280))
